Organism: Homo sapiens
Source: Enrichr library Achilles fitness
Set type: genes whose shRNA knockdown changes the fitness of a cancer cell line more than in other lines
Resource: http://www.broadinstitute.org/achilles

Fitness increased (202):
ABCC11, ABCC8, ACKR5, ACSL6, ACTB, ADCK1, AGFG1, ANAPC2, APOO, ARL13B, ARPC1B, ASPH, BCHE, BHLHE22, BIRC5, CAPZB, CBLL2, CCT5, CD248, CD8B, CD99, CELA2B, CHAF1A, CHI3L2, CIC,
CLNK, CLSTN2, COX4I1, CWC15, DNAH5, DNAJC6, DPEP2, DRD4, DSG1, ECH1, EFCAB11, EFHC1, EGLN2, EIF2B4, EIF3F, EPS15, ERCC2, ERCC6, ERP29, EXO1, EXOSC4, FBXW11, FOXA3, FZD9, GADD45G,
GJA9-MYCBP, GLRX2, GLYCTK, GNE, GRIN3A, H2AC13, HCFC2, HES4, HNRNPA1, HNRNPA1L2, HNRNPA1P10, HNRNPK, IGF2R, IL12RB1, IL3RA, IMMP1L, IQGAP2, IRF2BPL, IRF4, IRX3, ITGA9, KCNJ15, KCNJ2, KCNJ5-AS1, KIF5A,
KISS1, KLRA1P, KRT1, KRT4, LAMP1, LDHB, LMO4, LOC441528, LRRFIP1, LY75, MAGED4, MAGED4B, MAP4K3, MAP6, MAX, MBOAT7, MICAL2, MS4A8, MTM1, MYBBP1A, MYCBP2, MYL12A, MYL12B, NCOR1, NCR1,
NEK2, NLGN1, NME5, NOTCH2, NQO1, NR2F6, NR5A1, NRIP3, NUDT7, OC90, OR1N2, OR2L13, OR51F2, OXCT1, P2RY10, PAQR3, PARP10, PCDHB4, PCSK6, PDE4DIP, PEX5, PGLS, PLCZ1, PLEKHG1, PLPP1,
PMM1, POFUT1, POLA1, POLE, POLR2F, POMC, PPP4C, PPP4R1, PRDX1, PRPF18, PRSS12, PSKH2, PSMA7, PSMC3, PSMD2, PSMD7, PUF60, PURA, R3HDM2, RAB1B, RAB40B, RALBP1, RARS1, RASGRP2, RBM10,
RBM19, RIN2, RNASE8, RRAGA, RRM2, S100A13, SACS, SEPTIN3, SFXN1, SKA2, SLC16A5, SLC16A6, SLC28A1, SLC34A2, SLC37A1, SLC6A16, SMC1A, SNHG29, SNRPB, SNRPE, SNX2, SPINK6, SRBD1, SRSF2, SRSF7,
SSRP1, SUB1, TAF2, TCEA1, TCF3, TCN2, TDRD9, TFAP4, TGFB1I1, TMEM9, TP53, TRIM48, TRIM49D2, TRIM53AP, TRPC3, TSC2, TTK, UCK2, ULBP1, UQCRQ, USP17L4, USP40, VTA1, WNK1, ZNF107,
ZNF227, ZNF497

Fitness decreased (120):
- ADAMTS9 (ADAM metallopeptidase with thrombospondin type 1 motif 9)
- SOX14 (SRY-box transcription factor 14)
- EHMT2 (euchromatic histone lysine methyltransferase 2)
- TMPRSS11D (transmembrane serine protease 11D)
- ATCAY (ATCAY kinesin light chain interacting caytaxin)
- FADS6 (fatty acid desaturase 6)
- NAA25 (N-alpha-acetyltransferase 25, NatB auxiliary subunit)
- INMT (indolethylamine N-methyltransferase)
- CD58 (CD58 molecule)
- PPP1R1A (protein phosphatase 1 regulatory inhibitor subunit 1A)
- SPOCK3 (SPARC (osteonectin), cwcv and kazal like domains proteoglycan 3)
- SERPINB12 (serpin family B member 12)
- PCSK4 (proprotein convertase subtilisin/kexin type 4)
- LYPLAL1 (lysophospholipase like 1)
- NCBP3 (nuclear cap binding subunit 3)
- ANK1 (ankyrin 1)
- FDX1 (ferredoxin 1)
- SRPRB (SRP receptor subunit beta)
- PDS5B (PDS5 cohesin associated factor B)
- IL18R1 (interleukin 18 receptor 1)
- AASDHPPT (aminoadipate-semialdehyde dehydrogenase-phosphopantetheinyl transferase)
- ARF4 (ARF GTPase 4)
- YAP1 (Yes1 associated transcriptional regulator)
- IGFBP1 (insulin like growth factor binding protein 1)
- USP30 (ubiquitin specific peptidase 30)
- CHRD (chordin)
- POLDIP3 (DNA polymerase delta interacting protein 3)
- ENSA (endosulfine alpha)
- USP7 (ubiquitin specific peptidase 7)
- ORM2 (orosomucoid 2)
- FOXB1 (forkhead box B1)
- APLP1 (amyloid beta precursor like protein 1)
- KRR1 (KRR1 small subunit processome component)
- MSL2 (MSL complex subunit 2)
- AKR7A2P1 (AKR7A2 pseudogene 1)
- MBD3 (methyl-CpG binding domain protein 3)
- IGF2BP1 (insulin like growth factor 2 mRNA binding protein 1)
- SRP9 (signal recognition particle 9)
- GTF2H2C (GTF2H2 family member C)
- TUSC2 (tumor suppressor 2, mitochondrial calcium regulator)
- BAZ1A (bromodomain adjacent to zinc finger domain 1A)
- HMGCS2 (3-hydroxy-3-methylglutaryl-CoA synthase 2)
- GYS2 (glycogen synthase 2)
- HTR1E (5-hydroxytryptamine receptor 1E)
- RNF138 (ring finger protein 138)
- GUCY2F (guanylate cyclase 2F, retinal)
- SLC17A7 (solute carrier family 17 member 7)
- PLA2R1 (phospholipase A2 receptor 1)
- CAMK1D (calcium/calmodulin dependent protein kinase ID)
- KCNV1 (potassium voltage-gated channel modifier subfamily V member 1)
- UFC1 (ubiquitin-fold modifier conjugating enzyme 1)
- CDO1 (cysteine dioxygenase type 1)
- MAP3K13 (mitogen-activated protein kinase kinase kinase 13)
- HSP90B1 (heat shock protein 90 beta family member 1)
- TUSC3 (tumor suppressor candidate 3)
- METTL2B (methyltransferase 2B, tRNA N3-cytidine)
- PAPPA (pappalysin 1)
- IQGAP1 (IQ motif containing GTPase activating protein 1)
- RBP4 (retinol binding protein 4)
- CASP8 (caspase 8)
- OR2T8 (olfactory receptor family 2 subfamily T member 8)
- CCR10 (C-C motif chemokine receptor 10)
- PRPF38B (pre-mRNA processing factor 38B)
- DELEC1 (deleted in esophageal cancer 1)
- METTL2A (methyltransferase 2A, tRNA N3-cytidine)
- TUBB4B (tubulin beta 4B class IVb)
- SLC15A4 (solute carrier family 15 member 4)
- TRIB3 (tribbles pseudokinase 3)
- TOM1 (target of myb1 membrane trafficking protein)
- GTF2H2C_2 (GTF2H2 family member C, copy 2)
- FBXO21 (F-box protein 21)
- CCL8 (C-C motif chemokine ligand 8)
- BMP15 (bone morphogenetic protein 15)
- SCAF11 (SR-related CTD associated factor 11)
- CTR9 (CTR9 component of Paf1/RNA polymerase II complex)
- CLASP1 (cytoplasmic linker associated protein 1)
- FAM120A (family with sequence similarity 120 member A)
- BOK (BCL2 family apoptosis regulator BOK)
- LPP (LIM domain containing preferred translocation partner in lipoma)
- OIP5 (Opa interacting protein 5)
- ENAM (enamelin)
- SULT1C4 (sulfotransferase family 1C member 4)
- HAUS1 (HAUS augmin like complex subunit 1)
- CLXN (calaxin)
- APOC3 (apolipoprotein C3)
- KCNJ8 (potassium inwardly rectifying channel subfamily J member 8)
- GTF2H2B (general transcription factor IIH subunit 2B (pseudogene))
- NAPG (NSF attachment protein gamma)
- ATF7IP2 (activating transcription factor 7 interacting protein 2)
- PRP4K (pre-mRNA processing factor kinase PRP4K)
- BCL2L2 (BCL2 like 2)
- ETV6 (ETS variant transcription factor 6)
- BAG2 (BAG cochaperone 2)
- EIF2B5 (eukaryotic translation initiation factor 2B subunit epsilon)
- LIPE (lipase E, hormone sensitive type)
- ABCB1 (ATP binding cassette subfamily B member 1)
- PNLIP (pancreatic lipase)
- ZNF124 (zinc finger protein 124)
- ZNF79 (zinc finger protein 79)
- TEAD1 (TEA domain transcription factor 1)
- NUDT9 (nudix hydrolase 9)
- AIFM3 (AIF family member 3)
- TSC22D3 (TSC22 domain family member 3)
- OR2T33 (olfactory receptor family 2 subfamily T member 33)
- PPP2R2D (protein phosphatase 2 regulatory subunit Bdelta)
- GTF2H2 (general transcription factor IIH subunit 2)
- GTF2A1L (general transcription factor IIA subunit 1 like)
- NDUFC2-KCTD14 (NDUFC2-KCTD14 readthrough)
- NUDT13 (nudix hydrolase 13)
- SEM1 (SEM1 26S proteasome subunit)
- HMSD (histocompatibility minor serpin domain containing)
- NPY4R (neuropeptide Y receptor Y4)
- EBAG9 (estrogen receptor binding site associated antigen 9)
- PSMD4 (proteasome 26S subunit ubiquitin receptor, non-ATPase 4)
- EEF1A1 (eukaryotic translation elongation factor 1 alpha 1)
- ZNF230 (zinc finger protein 230)
- ATP6V1B1 (ATPase H+ transporting V1 subunit B1)
- G2E3 (G2/M-phase specific E3 ubiquitin protein ligase)
- ZFP36L1 (ZFP36 like 1 zinc finger CCCH-type)
- TFG (trafficking from ER to golgi regulator)

Gene list: NCIH2052-pleura
